Gene set: SIX5
Organism: Homo sapiens
Source: Harmonizome dataset ENCODE Transcription Factor Targets (part 3 of 3)
Set type: transcription factor
Association: target gene-transcription factor associations by binding of transcription factor near transcription start site of gene
Measurement: transcription factor DNA-binding by ChIP-seq
SIX homeobox 5. The protein encoded by this gene is a homeodomain-containing transcription factor that appears to function in the regulation of organogenesis. This gene is located downstream of the dystrophia myotonica-protein kinase gene. Mutations in this gene are a cause of branchiootorenal syndrome type 2. [provided by RefSeq, Jul 2009] (NCBI Entrez Gene Database, 147912)
Link: http://www.ncbi.nlm.nih.gov/gene/147912

Genes, continued:
RIMOC1, RIN1, RIN2, RINT1, RIOK2, RITA1, RLF, RLIG1, RMDN1, RMDN3, RMI1, RMND1, RMND5A, RMND5B, RMRP, RNASE4, RNASEH1, RNASEH2A, RNASEH2C, RNASEK, RNASEK-C17orf49, RND1, RND2, RNF10, RNF103-CHMP3,
RNF111, RNF113A, RNF115, RNF121, RNF123, RNF126, RNF13, RNF130, RNF135, RNF139, RNF141, RNF145, RNF151, RNF166, RNF167, RNF168, RNF181, RNF185, RNF187, RNF20, RNF213, RNF214, RNF216, RNF216P1, RNF220,
RNF24, RNF25, RNF32, RNF32-DT, RNF34, RNF41, RNF6, RNF7, RNFT1, RNFT2, RNGTT, RNH1, RNMT, RNPS1, RNU11, RNU12, RNU4ATAC, RNU6ATAC, RO60, ROCK1P1, ROCK2, ROMO1, RP9, RPA1, RPA2,
RPAIN, RPAP1, RPE, RPF1, RPF2, RPGRIP1L, RPH3AL, RPIA, RPL10, RPL10A, RPL11, RPL12, RPL13, RPL13A, RPL13AP5, RPL14, RPL15, RPL17, RPL17-C18orf32, RPL18, RPL18A, RPL19, RPL21, RPL21P28, RPL22,
RPL22L1, RPL23, RPL23A, RPL23AP53, RPL23AP7, RPL24, RPL26, RPL26L1, RPL27, RPL27A, RPL28, RPL29, RPL3, RPL30, RPL31, RPL32, RPL32P3, RPL34, RPL35, RPL35A, RPL36, RPL36A, RPL36A-HNRNPH2, RPL37, RPL37A,
RPL38, RPL39, RPL4, RPL41, RPL5, RPL6, RPL7, RPL7A, RPL7L1, RPL8, RPL9, RPLP0, RPLP1, RPLP2, RPN1, RPN2, RPP14, RPP25, RPP30, RPP38, RPP38-DT, RPP40, RPPH1, RPRD1B, RPRD2,
RPS11, RPS12, RPS13, RPS14, RPS15, RPS15A, RPS16, RPS17, RPS19, RPS19BP1, RPS2, RPS20, RPS21, RPS23, RPS24, RPS25, RPS26, RPS27, RPS27A, RPS27L, RPS28, RPS29, RPS3, RPS3A, RPS4X,
RPS4Y1, RPS5, RPS6, RPS6KA3, RPS6KB1, RPS6KB2, RPS6KC1, RPS7, RPS8, RPS9, RPSA, RPTOR, RPUSD2, RPUSD4, RRAGA, RRAS, RRM1, RRM2, RRN3, RRN3P1, RRN3P3, RRP1, RRP12, RRP15, RRP1B,
RRP7A, RRP7BP, RRP8, RRS1, RSAD1, RSBN1, RSBN1L, RSF1, RSL1D1, RSL24D1, RSPH14, RSPH3, RSPRY1, RSRC1, RSRC2, RSRP1, RSU1, RTCA, RTEL1, RTEL1-TNFRSF6B, RTF2, RTKN, RTN4, RTN4IP1, RTN4R,
RTRAF, RTTN, RUFY2, RUMY1, RUMY2, RUMY4, RUNDC1, RUSC2, RUSF1, RUVBL1, RUVBL2, RWDD1, RWDD4, RXYLT1, S100A1, S100A10, S100A13, S100A2, S100A3, S100A4, S100A6, S100PBP, S1PR4, SAAL1, SAC3D1,
SACK1D, SACK1E, SACK1H, SACM1L, SAE1, SAFB, SAFB2, SALL4, SAMD10, SAMD11, SAMD12, SAMD12-AS1, SAMD13, SAMD4B, SAMD8, SAMM50, SAP130, SAP18, SAP30, SAP30BP, SAR1A, SAR1B, SARNP, SARS2, SART1,
SART3, SASH1, SASS6, SAV1, SAXO2, SBDS, SBDSP1, SBNO2, SCAF1, SCAF11, SCAF8, SCAI, SCAMP1, SCAMP2, SCAMP3, SCAMP4, SCAND1, SCAND2P, SCAND3, SCAP, SCARNA13, SCARNA16, SCARNA2, SCFD1, SCFD2,
SCGB1C1, SCLY, SCN1B, SCNM1, SCO1, SCRIB, SCRN2, SCRN3, SCYL3, SDAD1, SDCCAG8, SDE2, SDF2, SDF4, SDHAF1, SDHAF2, SDHAF3, SDHAP1, SDHAP2, SDHB, SDHC, SDHD, SDR39U1, SEC11A, SEC11C,
SEC13, SEC14L1, SEC16A, SEC22B, SEC23B, SEC23IP, SEC24C, SEC31A, SEC61A1, SEC61B, SEC61G, SEC62, SECISBP2, SECISBP2L, SEL1L, SELENOF, SELENOH, SELENOI, SELENOK, SELENOO, SELENOT, SELENOW, SEM1, SEMA3B, SEMA3C,
SEMA4B, SENP1, SENP3, SENP3-EIF4A1, SENP5, SENP7, SEPHS1, SEPHS2, SEPSECS, SEPTIN11, SEPTIN2, SEPTIN6, SEPTIN7, SEPTIN7P2, SEPTIN7P9, SEPTIN8, SEPTIN9, SERBP1, SERF2, SERP1, SERPINE1, SERPINF2, SERPINH1, SERPINI1, SERTAD1,
SERTAD3, SESN1, SESN2, SET, SETD1A, SETD1B, SETD3, SETD4, SETD5, SETD9, SETDB1, SETDB2, SETMAR, SETX, SF1, SF3A1, SF3A2, SF3A3, SF3B1, SF3B2, SF3B3, SF3B4, SF3B5, SF3B6, SFN,
SFPQ, SFR1, SFSWAP, SFT2D3, SFXN5, SGF29, SGMS1, SGO1, SGO2, SGPL1, SGSM2, SGSM3, SGTA, SH2B1, SH2D3C, SH3BGRL2, SH3BP5L, SH3GL1, SH3YL1, SHARPIN, SHB, SHC1, SHF, SHKBP1, SHLD1,
SHLD2, SHMT2, SHOC2, SHPK, SHPRH, SIGMAR1, SIK1, SIKE1, SIL1, SIN3A, SINHCAF, SIPA1L3, SIRAL1, SIRAL2, SIRT1, SIRT2, SIRT3, SIRT4, SIRT6, SIVA1, SIX2, SIX4, SIX5, SKA2, SKAP2,
SKIC3, SKIC8, SKIDA1, SKIL, SKP1, SKP2, SLBP, SLC12A4, SLC12A6, SLC15A4, SLC16A3, SLC16A5, SLC17A5, SLC19A1, SLC19A2, SLC1A5, SLC20A2, SLC22A20P, SLC22A4, SLC22A5, SLC25A10, SLC25A11, SLC25A16, SLC25A19, SLC25A21,
SLC25A23, SLC25A25, SLC25A27, SLC25A28, SLC25A3, SLC25A32, SLC25A35, SLC25A38, SLC25A39, SLC25A44, SLC25A45, SLC25A46, SLC25A5, SLC25A5-AS1, SLC25A51, SLC25A53, SLC25A6, SLC27A4, SLC29A2, SLC2A4, SLC2A4RG, SLC30A5, SLC30A6, SLC30A7, SLC30A9,
SLC31A1, SLC31A2, SLC33A1, SLC33A2, SLC35A1, SLC35A2, SLC35A3, SLC35A4, SLC35A5, SLC35B1, SLC35B4, SLC35C1, SLC35E1, SLC35E2A, SLC35E2B, SLC35E3, SLC35F5, SLC35F6, SLC35G6, SLC35H1, SLC37A3, SLC38A1, SLC38A10, SLC38A12, SLC38A2,
SLC38A6, SLC38A7, SLC38A9, SLC39A1, SLC39A10, SLC39A13, SLC39A14, SLC39A3, SLC39A6, SLC39A9, SLC3A2, SLC44A1, SLC45A4, SLC49A4, SLC4A1AP, SLC4A2, SLC50A1, SLC52A2, SLC52A3, SLC5A6, SLC60A2, SLC61A1, SLC68A1, SLC71A2, SLC71A3P,
SLC7A5, SLC7A5P2, SLC7A6OS, SLC9A1, SLC9A8, SLC9D1, SLF1, SLF2, SLIRP, SLIRP-OT1, SLMAP, SLTM, SLU7, SLX1A, SLX1A-SULT1A3, SLX1B, SLX1B-SULT1A4, SLX4IP, SLX9, SMA4, SMAD3, SMAD5, SMAD5-AS1, SMAD6, SMAD7,
SMARCAD1, SMARCAL1, SMARCC2, SMARCD1, SMARCD2, SMARCE1, SMC1A, SMC2, SMC3, SMC4, SMC6, SMCR8, SMG5, SMG6, SMG7, SMG7-AS1, SMG8, SMG9, SMIM11, SMIM12, SMIM13, SMIM15, SMIM19, SMIM20, SMIM26,
SMIM5, SMIM7, SMN1, SMN2, SMNDC1, SMOX, SMPD3, SMPD4, SMU1, SMUG1, SMYD4, SMYD5, SNAP25, SNAP29, SNAP47, SNAPC3, SNAPC4, SNAPC5, SNAPIN, SNAR-A1, SNAR-A10, SNAR-A11, SNAR-A12, SNAR-A13, SNAR-A14,
SNAR-A2, SNAR-A3, SNAR-A4, SNAR-A5, SNAR-A6, SNAR-A7, SNAR-A8, SNAR-A9, SNAR-B1, SNAR-B2, SNAR-C1, SNAR-C2, SNAR-C3, SNAR-C4, SNAR-C5, SNAR-D, SNAR-E, SND1, SNF8, SNHG1, SNHG10, SNHG11, SNHG12, SNHG15, SNHG20,
SNHG29, SNHG3, SNHG32, SNHG4, SNHG5, SNHG6, SNHG7, SNHG8, SNHG9, SNIP1, SNORA10, SNORA13, SNORA14B, SNORA16A, SNORA17A, SNORA17B, SNORA21, SNORA24, SNORA3A, SNORA44, SNORA48, SNORA50C, SNORA52, SNORA57, SNORA6,
SNORA61, SNORA64, SNORA65, SNORA67, SNORA70, SNORA71D, SNORA71E, SNORA75, SNORA78, SNORA7A, SNORA84, SNORA9, SNORD101, SNORD104, SNORD105, SNORD110, SNORD114-26, SNORD114-27, SNORD114-28, SNORD114-29, SNORD12, SNORD12B, SNORD12C, SNORD139, SNORD15A,
SNORD15B, SNORD16, SNORD18A, SNORD1C, SNORD2, SNORD20, SNORD22, SNORD24, SNORD25, SNORD26, SNORD27, SNORD28, SNORD29, SNORD30, SNORD31, SNORD32A, SNORD33, SNORD34, SNORD35A, SNORD35B, SNORD36B, SNORD37, SNORD38A, SNORD38B, SNORD42A,
SNORD42B, SNORD43, SNORD44, SNORD45A, SNORD45C, SNORD46, SNORD48, SNORD49A, SNORD49B, SNORD4B, SNORD50A, SNORD50B, SNORD54, SNORD55, SNORD58A, SNORD58B, SNORD59A, SNORD60, SNORD61, SNORD65, SNORD68, SNORD72, SNORD74, SNORD75, SNORD76,
SNORD77, SNORD82, SNORD95, SNORD96A, SNRNP200, SNRNP25, SNRNP27, SNRNP35, SNRNP70, SNRPA, SNRPA1, SNRPB, SNRPB2, SNRPC, SNRPD1, SNRPD2, SNRPD3, SNRPE, SNRPF, SNRPG, SNU13, SNUPN, SNW1, SNX1, SNX11,
SNX14, SNX16, SNX17, SNX18, SNX19, SNX27, SNX29, SNX3, SNX5, SNX6, SNX8, SOCS2, SOCS3, SOCS4, SOCS5, SOCS7, SOD2, SON, SOS1, SOST, SOX12, SOX13, SP1, SP2, SP3,
SP4, SPACA5, SPACA9, SPAG16, SPAG5, SPAG5-AS1, SPAG7, SPAG8, SPAG9, SPAST, SPATA17, SPATA2, SPATA33, SPATC1L, SPATS2, SPC25, SPCS1, SPCS2, SPDYE1, SPDYE2, SPDYE2B, SPDYE3, SPDYE5, SPDYE6, SPDYE7P,
SPDYE8, SPECC1, SPEF1, SPEF2, SPEN, SPEN-AS1, SPG11, SPHK1, SPHK2, SPIDR, SPINT2, SPNS1, SPOP, SPPL2A, SPPL2B, SPPL3, SPR, SPRED2, SPRED3, SPRING1, SPRTN, SPRY4, SPRYD4, SPSB2, SPSB3,
SPTBN4, SPTLC1, SPTY2D1, SRBD1, SRCAP, SRCIN1, SRD5A1, SREBF1, SREK1, SREK1IP1, SRFBP1, SRGAP2B, SRI, SRP14, SRP19, SRP54, SRP68, SRP72, SRP9, SRPRA, SRR, SRRD, SRRM1, SRRM2, SRRM3,
SRRT, SRSF1, SRSF10, SRSF11, SRSF2, SRSF3, SRSF4, SRSF5, SRSF6, SRSF7, SRSF9, SRXN1, SS18, SS18L1, SSBP1, SSNA1, SSR2, SSR3, SSR4P1, SSRP1, SSU72, ST13, ST20, ST20-AS1, ST20-MTHFS,
ST3GAL1, ST3GAL2, ST3GAL3, ST3GAL5, ST7L, STAG1, STAG3L1, STAG3L2, STAG3L3, STAG3L4, STAM, STAM2, STAMBP, STARD10, STARD3, STARD7, STAT1, STAT2, STAT3, STAT6, STAU1, STAU2, STEEP1, STIM1, STIP1,
STK10, STK11IP, STK16, STK25, STK35, STK36, STK4, STK40, STKLD1, STMN1, STMP1, STOML1, STOML2, STRA13, STRADA, STRADB, STRAP, STRBP, STRIP1, STRN, STT3A, STT3B, STUB1, STX10, STX16,
STX16-NPEPL1, STX18, STX4, STX5, STX6, STX8, STXBP4, STXBP5, STYXL1, SUCLG1, SUCO, SUDS3, SUFU, SUGCT, SUGP1, SUGT1, SULT1A3, SULT1A4, SULT2B1, SUMF1, SUMO2, SUPT16H, SUPT3H, SUPT4H1, SUPT5H,
SUPT6H, SUPT7L, SUPV3L1, SURF1, SURF2, SURF4, SURF6, SUZ12P1, SWT1, SYDE1, SYF2, SYMPK, SYN1, SYNGAP1, SYNGR4, SYNJ2BP, SYNJ2BP-COX16, SYNRG, SYP, SYS1, SYS1-DBNDD2, SYT3, SYT5, SYT7, SYVN1,
SZRD1, SZT2, TAB3, TACC3, TACO1, TADA2A, TADA3, TAF1, TAF11, TAF12, TAF13, TAF15, TAF1A, TAF1B, TAF1C, TAF2, TAF3, TAF5, TAF5L, TAF6, TAF6L, TAF7, TAF8, TAF9, TAGLN2,
TAMM41, TANGO6, TAOK1, TAOK2, TAOK3, TARBP2, TARDBP, TARS1, TARS2, TAS1R1, TASOR2, TASP1, TATDN1, TATDN3, TAX1BP1, TAX1BP3, TBC1D13, TBC1D14, TBC1D15, TBC1D17, TBC1D19, TBC1D2, TBC1D22A, TBC1D22B, TBC1D23,
TBC1D2B, TBC1D3, TBC1D31, TBC1D3B, TBC1D3C, TBC1D3F, TBC1D3H, TBC1D3P1-DHX40P1, TBC1D3P2, TBC1D8B, TBCB, TBCCD1, TBCD, TBCE, TBCEL, TBCK, TBK1, TBL1X, TBL3, TBP, TBPL1, TBX3, TBX6, TCEA1, TCEANC2,
TCERG1, TCF12, TCF3, TCF7L1, TCF7L2, TCHP, TCIM, TCIRG1, TCOF1, TCP1, TCP10L3, TCP11L1, TCP11L2, TCTA, TCTN3, TDG, TDP2, TDRKH, TEAD1, TEAD2, TEAD4, TECPR1, TECPR2, TEDC1, TEFM,
TEKT4P2, TEN1, TEN1-CDK3, TENT2, TEPSIN, TERC, TERF2, TERF2IP, TESK1, TEX10, TEX14, TEX2, TEX22, TEX261, TEX264, TFAP4, TFB1M, TFB2M, TFCP2, TFE3, TFEB, TFG, TFIP11, TFPI2, TFPT,
TFRC, TGFB1, TGFB2, TGFBI, TGFBR2, TGOLN2, TGS1, THADA, THAP1, THAP10, THAP11, THAP12, THAP2, THAP3, THAP4, THAP5, THAP6, THAP7, THAP7-AS1, THAP8, THBD, THBS3, THEM4, THEM6, THG1L,
THNSL1, THOC1, THOC2, THOC3, THOC5, THOC6, THOP1, THRAP3, THSD1P1, THUMPD1, THUMPD3, THYN1, TIA1, TIAL1, TIGD1, TIGD4, TIGD5, TIGD6, TIGD7, TIMELESS, TIMM10, TIMM10B, TIMM13, TIMM17A, TIMM17B,
TIMM21, TIMM22, TIMM23, TIMM29, TIMM44, TIMM50, TIMM8B, TIMM9, TIMMDC1, TIMP2, TIPARP, TIPARP-AS1, TIPIN, TIPRL, TJAP1, TK1, TKFC, TLCD1, TLCD2, TLCD3B, TLE3, TLE4, TLN1, TM2D1, TM2D3,
TM4SF1, TM4SF19, TM4SF19-DYNLT2B, TM7SF2, TM9SF1, TM9SF2, TM9SF3, TM9SF4, TMA16, TMA7, TMBIM4, TMBIM6, TMC4, TMC7, TMCO1, TMCO6, TMED1, TMED10, TMED2, TMED4, TMED5, TMED7, TMED7-TICAM2, TMED9, TMEM101,
TMEM102, TMEM105, TMEM106A, TMEM106B, TMEM107, TMEM109, TMEM11, TMEM115, TMEM116, TMEM120B, TMEM126A, TMEM126B, TMEM127, TMEM128, TMEM129, TMEM131, TMEM134, TMEM138, TMEM143, TMEM147, TMEM14C, TMEM150A, TMEM160, TMEM161A, TMEM161B,
TMEM164, TMEM167A, TMEM167B, TMEM168, TMEM17, TMEM170A, TMEM175, TMEM179B, TMEM18, TMEM183A, TMEM183BP, TMEM184A, TMEM186, TMEM187, TMEM191A, TMEM191B, TMEM191C, TMEM198B, TMEM203, TMEM208, TMEM209, TMEM214, TMEM216, TMEM217, TMEM219,
TMEM222, TMEM223, TMEM230, TMEM232, TMEM234, TMEM237, TMEM238, TMEM242, TMEM245, TMEM248, TMEM250, TMEM256, TMEM256-PLSCR3, TMEM258, TMEM259, TMEM260, TMEM263, TMEM267, TMEM33, TMEM38A, TMEM39A, TMEM41A, TMEM43, TMEM45A, TMEM59,
TMEM67, TMEM68, TMEM69, TMEM74, TMEM79, TMEM80, TMEM87A, TMEM91, TMEM94, TMEM95, TMEM9B, TMF1, TMOD2, TMOD3, TMPO, TMPPE, TMSB10, TMSB4X, TMT1B, TMTC3, TMUB1, TMUB2, TMX2, TMX2-CTNND1, TMX3,
TNFAIP1, TNFRSF10B, TNFRSF10D, TNFRSF12A, TNFRSF1A, TNKS, TNPO2, TNPO3, TNRC18, TNRC6A, TNRC6B, TNS2, TNS3, TNS4, TOB1, TOB2, TOE1, TOGARAM1, TOM1L2, TOMM20, TOMM22, TOMM40, TOMM40L, TOMM5, TOMM6,
TOMM7, TOMM70, TONSL, TOP1, TOP2A, TOP3A, TOP3B, TOPBP1, TOPORS, TOR1A, TOR1AIP1, TOR1AIP2, TOR1B, TOR2A, TOR4A, TOX4, TP53, TP53I13, TP53I3, TP53TG3, TP53TG3B, TP53TG3C, TPBG, TPD52L2, TPGS1,
TPGS2, TPI1P2, TPM1, TPR, TPRKB, TPRN, TPT1, TPX2, TRA2A, TRA2B, TRABD, TRAF2, TRAF3IP2-AS1, TRAF4, TRAF6, TRAF7, TRAIP, TRAK2, TRAP1, TRAPPC1, TRAPPC10, TRAPPC11, TRAPPC12, TRAPPC13, TRAPPC14,
TRAPPC2B, TRAPPC2L, TRAPPC3, TRAPPC4, TRAPPC6A, TRAPPC6B, TRAPPC8, TRAPPC9, TRDMT1, TRERF1, TRIAP1, TRIB1, TRIB3, TRIM11, TRIM16, TRIM16L, TRIM23, TRIM25, TRIM28, TRIM35, TRIM37, TRIM4, TRIM41, TRIM44, TRIM46,
TRIM47, TRIM52, TRIM65, TRIP10, TRIP11, TRIP12, TRIP13, TRIP4, TRIR, TRMO, TRMT1, TRMT10A, TRMT10B, TRMT10C, TRMT112, TRMT13, TRMT1L, TRMT2A, TRMT44, TRMT5, TRMT6, TRMT61A, TRMT61B, TRMU, TRNAU1AP,
TRNT1, TROAP, TRPC4AP, TRRAP, TRUB1, TRUB2, TSACC, TSC1, TSC2, TSC22D2, TSEN15, TSEN2, TSEN34, TSEN54, TSFM, TSG101, TSGA10, TSHZ1, TSLIG1, TSLIG2, TSLIG3A, TSLIG3B, TSLIG3C, TSN, TSNARE1,
TSNAX, TSNAX-DISC1, TSNAXIP1, TSPAN15, TSPAN31, TSPAN4, TSPOAP1, TSR1, TSR2, TSR3, TSSC4, TSSK6, TSTD2, TTBK2, TTC1, TTC13, TTC14, TTC16, TTC17, TTC21A, TTC21B, TTC23, TTC27, TTC28, TTC31,
TTC32, TTC33, TTC4, TTC41P, TTC5, TTC8, TTC9C, TTF1, TTI1, TTI2, TTLL1, TTLL11, TTLL12, TTLL3, TTLL4, TTLL5, TTLL7, TTYH2, TTYH3, TUBA1A, TUBA1B, TUBA1C, TUBB3, TUBB4B, TUBB8,
TUBD1, TUBE1, TUBG1, TUBG2, TUBGCP2, TUBGCP3, TUBGCP5, TUBGCP6, TUFM, TUFT1, TUG1, TULP2, TUSC2, TUT1, TUT7, TVP23B, TVP23C, TVP23C-CDRT4, TWF1, TWNK, TXLNG, TXLNGY, TXN, TXN2, TXNDC12,
TXNDC15, TXNDC17, TXNDC9, TXNIP, TXNL1, TXNL4A, TXNL4B, TXNRD1, TYSND1, TYW1, TYW1B, TYW2, TYW3, TYW5, U2AF1, U2AF1L4, U2AF2, U2SURP, UACA, UBA1, UBA2, UBA52, UBA6, UBAC1, UBALD1,
UBAP2, UBAP2L, UBB, UBC, UBE2A, UBE2B, UBE2D1, UBE2D2, UBE2F, UBE2F-SCLY, UBE2G1, UBE2G2, UBE2H, UBE2I, UBE2J2, UBE2L3, UBE2M, UBE2N, UBE2O, UBE2Q1, UBE2Q2, UBE2Q2P1, UBE2Q2P2, UBE2S, UBE2T,
UBE2V1, UBE2V2, UBE2Z, UBE3B, UBE3C, UBE4A, UBFD1, UBIAD1, UBL3, UBL5, UBL7, UBLCP1, UBN2, UBOX5, UBP1, UBQLN1, UBQLN4, UBR1, UBR2, UBR4, UBR7, UBTF, UBXN1, UBXN4, UBXN6,
UBXN8, UCHL1, UCHL3, UCHL5, UCK1, UCKL1, UCP2, UEVLD, UFC1, UFD1, UFM1, UFSP1, UFSP2, UGGT1, UGGT2, UGP2, UHMK1, UHRF2, UIMC1, ULK1, ULK4, UMPS, UNC13D, UNC45A, UNC50,
UNK, UPF2, UPF3B, UPK3BL1, UQCC1, UQCC3, UQCC6, UQCR10, UQCR11, UQCRB, UQCRC1, UQCRC2, UQCRFS1, UQCRH, UQCRQ, URB2, URM1, UROD, UROS, USE1, USF1, USF2, USF3, USP1, USP14,
USP15, USP16, USP19, USP20, USP21, USP22, USP3, USP30, USP31, USP32, USP34, USP35, USP36, USP37, USP38, USP39, USP40, USP42, USP47, USP48, USP49, USP5, USP8, USP9X, USPL1,
UTP11, UTP14A, UTP15, UTP18, UTP20, UTP23, UTP25, UTP3, UTP4, UTP6, UTS2B, UVRAG, UVSSA, UXT, VAC14, VAMP1, VAMP4, VAPA, VASP, VAX2, VCF1, VCP, VCPIP1, VCPKMT, VDAC2,
VEZF1, VEZT, VHL, VIPAS39, VIRMA, VKORC1, VMA12, VMA21, VMA22, VMAC, VMP1, VPS11, VPS13B, VPS13D, VPS16, VPS25, VPS26A, VPS26C, VPS28, VPS29, VPS33A, VPS33B, VPS35, VPS35L, VPS37A,
VPS37B, VPS37D, VPS41, VPS45, VPS4A, VPS4B, VPS50, VPS53, VPS72, VPS9D1, VRK1, VRK2, VRK3, VTA1, VTI1A, VTI1B, VTRNA1-1, VTRNA1-2, VTRNA1-3, VWA8, WAPL, WARS1, WARS2, WASF1, WASF2,
WASH2P, WASH3P, WASH5P, WASH7P, WASHC1, WASHC2A, WASHC2C, WASHC3, WASHC4, WASHC5, WASL, WBP1, WBP11, WBP1L, WBP2, WBP4, WDCP, WDFY2, WDHD1, WDPCP, WDR11, WDR12, WDR13, WDR18, WDR24,
WDR25, WDR27, WDR3, WDR31, WDR33, WDR35, WDR36, WDR37, WDR38, WDR4, WDR43, WDR45B, WDR48, WDR5, WDR53, WDR55, WDR59, WDR5B, WDR6, WDR62, WDR7, WDR70, WDR73, WDR74, WDR75,
WDR77, WDR81, WDR82, WDR83OS, WDR87, WDR89, WDR90, WDTC1, WEE1, WFDC3, WFIKKN1, WHAMM, WIPF2, WIZ, WNK1, WNK3, WRAP53, WRAP73, WRN, WRNIP1, WTAP, WWOX, WWP2, WWTR1-AS1, XAB2,
XIST, XKR9, XPC, XPNPEP3, XPO1, XPO4, XPO5, XPO6, XPO7, XPOT, XRCC1, XRCC2, XRCC4, XRCC5, XRCC6, XRN1, XRN2, XRRA1, XTBD1, XYLB, YAE1, YARS1, YARS2, YBEY, YBX1,
YDJC, YEATS4, YES1, YIF1A, YIF1B, YIPF2, YIPF3, YIPF4, YIPF6, YJU2, YJU2B, YKT6, YLPM1, YME1L1, YOD1, YRDC, YTHDC1, YTHDF1, YTHDF2, YTHDF3, YWHAE, YWHAG, YY1, YY1AP1, ZBBX,
ZBED1, ZBED5, ZBED6, ZBED8, ZBED8L, ZBTB1, ZBTB10, ZBTB11, ZBTB17, ZBTB25, ZBTB26, ZBTB3, ZBTB37, ZBTB4, ZBTB40, ZBTB41, ZBTB43, ZBTB45, ZBTB5, ZBTB6, ZBTB7A, ZBTB7B, ZBTB8B, ZC3H10, ZC3H11A,
ZC3H13, ZC3H15, ZC3H18, ZC3H3, ZC3H4, ZC3H6, ZC3H7A, ZC3HAV1, ZC3HC1, ZCCHC10, ZCCHC14, ZCCHC3, ZCCHC4, ZCCHC7, ZCCHC8, ZCCHC9, ZCRB1, ZCWPW1, ZDHHC1, ZDHHC12, ZDHHC14, ZDHHC16, ZDHHC17, ZDHHC2, ZDHHC3,
ZDHHC4, ZDHHC5, ZDHHC6, ZDHHC7, ZER1, ZFAND2A, ZFAND3, ZFAS1, ZFAT, ZFC3H1, ZFHX2, ZFP1, ZFP14, ZFP2, ZFP28, ZFP3, ZFP30, ZFP36, ZFP36L1, ZFP36L2, ZFP37, ZFP41, ZFP62, ZFP90, ZFP91,
ZFP91-CNTF, ZFPL1, ZFR, ZFTRAF1, ZFX, ZFYVE1, ZFYVE19, ZFYVE26, ZFYVE27, ZFYVE28, ZGPAT, ZGRF1, ZHX1, ZHX1-C8orf76, ZIK1, ZKSCAN1, ZKSCAN2, ZKSCAN4, ZKSCAN5, ZKSCAN8, ZMAT2, ZMAT5, ZMIZ1, ZMPSTE24, ZMYM6,
ZMYND12, ZMYND8, ZNF10, ZNF101, ZNF112, ZNF114, ZNF12, ZNF121, ZNF132, ZNF133, ZNF134, ZNF140, ZNF142, ZNF143, ZNF146, ZNF148, ZNF154, ZNF155, ZNF16, ZNF165, ZNF169, ZNF17, ZNF174, ZNF175, ZNF180,
ZNF181, ZNF182, ZNF184, ZNF189, ZNF195, ZNF197, ZNF2, ZNF200, ZNF202, ZNF204P, ZNF205, ZNF207, ZNF211, ZNF212, ZNF213, ZNF219, ZNF221, ZNF222, ZNF223, ZNF224, ZNF225, ZNF226, ZNF227, ZNF229, ZNF23,
ZNF230, ZNF233, ZNF234, ZNF235, ZNF236, ZNF239, ZNF24, ZNF25, ZNF250, ZNF251, ZNF252P, ZNF252P-AS1, ZNF256, ZNF26, ZNF260, ZNF263, ZNF264, ZNF266, ZNF268, ZNF274, ZNF276, ZNF277, ZNF280B, ZNF281, ZNF282,
ZNF283, ZNF284, ZNF285, ZNF286A, ZNF286B, ZNF292, ZNF296, ZNF3, ZNF30, ZNF300, ZNF300P1, ZNF302, ZNF304, ZNF317, ZNF32, ZNF324, ZNF324B, ZNF326, ZNF331, ZNF333, ZNF334, ZNF335, ZNF337, ZNF33A, ZNF33B,
ZNF34, ZNF341, ZNF343, ZNF345, ZNF35, ZNF350, ZNF354A, ZNF354B, ZNF354C, ZNF358, ZNF367, ZNF37A, ZNF37BP, ZNF384, ZNF394, ZNF398, ZNF408, ZNF41, ZNF410, ZNF414, ZNF416, ZNF417, ZNF418, ZNF419, ZNF420,
ZNF425, ZNF426, ZNF428, ZNF432, ZNF436, ZNF436-AS1, ZNF444, ZNF446, ZNF449, ZNF45, ZNF451, ZNF454, ZNF460, ZNF461, ZNF470, ZNF471, ZNF473, ZNF48, ZNF484, ZNF485, ZNF490, ZNF496, ZNF497, ZNF500, ZNF501,
ZNF502, ZNF507, ZNF511, ZNF512, ZNF513, ZNF517, ZNF518A, ZNF524, ZNF526, ZNF527, ZNF530, ZNF543, ZNF544, ZNF546, ZNF547, ZNF548, ZNF549, ZNF551, ZNF552, ZNF554, ZNF557, ZNF561, ZNF564, ZNF565, ZNF566,
ZNF567, ZNF568, ZNF569, ZNF570, ZNF571, ZNF572, ZNF573, ZNF574, ZNF575, ZNF576, ZNF577, ZNF579, ZNF580, ZNF581, ZNF582, ZNF583, ZNF584, ZNF585A, ZNF585B, ZNF586, ZNF587, ZNF589, ZNF594, ZNF596, ZNF598,
ZNF599, ZNF605, ZNF606, ZNF607, ZNF613, ZNF614, ZNF615, ZNF619, ZNF622, ZNF623, ZNF624, ZNF628, ZNF629, ZNF639, ZNF646, ZNF649, ZNF652, ZNF653, ZNF655, ZNF658, ZNF667, ZNF668, ZNF674, ZNF678, ZNF684,
ZNF687, ZNF688, ZNF689, ZNF691, ZNF692, ZNF696, ZNF697, ZNF7, ZNF707, ZNF71, ZNF710, ZNF717, ZNF721, ZNF74, ZNF740, ZNF746, ZNF747, ZNF749, ZNF75A, ZNF76, ZNF761, ZNF764, ZNF765, ZNF767P, ZNF768,
ZNF770, ZNF772, ZNF773, ZNF774, ZNF775, ZNF776, ZNF777, ZNF778, ZNF780A, ZNF780B, ZNF781, ZNF782, ZNF785, ZNF787, ZNF789, ZNF79, ZNF790, ZNF791, ZNF8, ZNF800, ZNF805, ZNF81, ZNF814, ZNF815P, ZNF829,
ZNF830, ZNF835, ZNF837, ZNF839, ZNF84, ZNF846, ZNF850, ZNF862, ZNF875, ZNF879, ZNF883, ZNF890P, ZNFX1, ZNG1A, ZNG1B, ZNG1C, ZNG1E, ZNG1F, ZNHIT1, ZNHIT2, ZNHIT3, ZNHIT6, ZNRD2, ZPBP, ZRANB2,
ZRANB3, ZSCAN12, ZSCAN2, ZSCAN20, ZSCAN21, ZSCAN22, ZSCAN25, ZSCAN32, ZSCAN9, ZSWIM3, ZSWIM8, ZUP1, ZW10, ZWILCH, ZYX, ZZEF1, ZZZ3
